catalytic complex
Homo sapiens, Harmonizome dataset GO Cellular Component Annotations 2015

A protein complex which is capable of catalytic activity. (Gene Ontology, GO_1902494)

Link: http://amigo.geneontology.org/amigo/term/GO:1902494
Set type: cellular component

Genes (846):
CYBB, CCNQ, RPRD1B, BRD1, CCNK, STK38, CHURC1-FNTB, UQCRC1, WWP1, CUL4A, PRPF31, DCTN4, GNG7, UBE2E1, TADA2B, ZER1, ING4, NAA38, NDUFB1, OGT, NDUFA6, ODAD1, PTPA, KLHL8, POLR1G,
MECOM, FBXO9, KANSL3, PHC3, MNAT1, CCND3, RAPGEF3, MSL1, RIPK1, ING3, FBXL3, BRMS1L, MBD2, KANSL1, MT-ND5, NDUFB6, UBR2, FBXO10, BCKDHA, RNF144B, FBXO27, METTL1, MT-ND4, ELP3, DYRK2,
MACROH2A1, ELP2, FBXO4, NAA20, NDUFB4, INSR, NAT16, PIK3R6, FBXO31, PPP4R4, MAP3K5, SNRPB, CDK4, BCS1L, RABGGTB, MAT2A, TADA2A, CDC16, UQCRB, DNALI1, PRKAG2, PPP2R3A, PCGF2, E2F6, GAN,
ACVR1B, ANAPC1, DLAT, NDUFA2, ERCC5, DNAH11, UQCRC2, RCHY1, RING1, ABCG5, PDHA1, OGDHL, PHC1, PIK3C2B, SENP3, CCNH, PRKAA2, KANSL1L, PDK2, SKP1, SNCA, DNAH14, DNA2, SNRPE, VAC14,
PPARGC1A, ULK1, SNRPD3, DAD1, CIRSR, GNG3, GNG2, GNG5, GNG4, TRIM40, PAXIP1, NDUFC1, KMT2D, POLG, TRAF7, ZNF335, NDUFS5, NAA16, GNG11, DMAP1, POLR3K, HDAC4, TAF12, POLR1D, KLHL42,
RIPK3, NAA50, PIK3C3, LMO7, GCSH, TRIM21, ATP1A4, HDAC5, BARD1, PRKAG1, SUPT20HL2, UBAP2L, CCNT1, FBXW7, ELOB, SINHCAF, ELOC, DBT, KAT6A, CDK7, PIGU, CCNY, PPP1R15A, CHD8, PIK3CD,
KLHL9, ORMDL3, NUAK1, TUSC3, SAP130, FADD, HDAC3, ITPR1, PPP2CB, SORBS1, MMS19, POLR1H, MTA1, DCAF17, PDSS2, POLR2L, POLR3D, ASB4, GNAT2, RUVBL1, KCTD13, UBE2D1, NEURL2, CBLL1, NDUFS7,
CUL7, DNAH2, PPP2R5E, NDUFV2, RGS7, BABAM2, CDK13, GNB1, PRDX3, FBXO11, TGFBR2, CASP10, CDKN1B, PCGF6, GNG8, UQCR10, CDK6, PRKN, ACTB, ABCG8, KMT2E, GNGT2, MT-CYB, STRN4, MEAF6,
ATP1B3, SUPT3H, DCAF11, INO80B, PHKA2, WDR77, RGS9, NAA10, POLR2H, SKP2, METTL3, FBXO6, PHC2, OS9, KMT2A, SPTSSA, PFKFB1, FBXO17, DNAL4, MTA2, TRMT61B, ATP1A3, RUVBL2, CUL5, GPD1,
GTF2H1, ATP12A, PRKAR2B, NDUFS1, UBA2, ERN1, GNAI3, PIK3R2, MACROH2A2, GNG10, DYNLT1, SAP18, TICAM1, KMT2B, SETD1B, POLR1B, DPM2, FBXO8, PPP1CC, CFLAR, NOXA1, DPY30, BECN1, EP400, RBCK1,
MAGT1, FBXO44, NDUFAB1, NDUFA3, HDAC2, SUZ12, CUL1, DYNC1I1, NEK10, DCTN1, POLR1A, NDUFS6, CBX5, MGA, BRAP, NDUFA13, NDUFB8, KLHL22, NCOR1, ANAPC15, PLN, METTL14, UBE2N, TAF5L, RNF8,
PIK3C2G, ENC1, KMT2C, RBBP4, SGF29, ATP1B4, PHF19, PPP1R9B, TBL1XR1, PAGR1, PPP1R12A, NDUFV1, TEX10, SNRPG, GPAA1, DTL, DROSHA, DNAI2, USP47, GNAT1, PIK3CA, PPP3CA, USP22, POLR2M, FBXL2,
MT-ND4L, WWP2, UBE2B, PPP1R10, RNF2, MAD2L2, POLR3C, BCCIP, TNFAIP1, FBXL7, ATG13, NCF1, POLR3G, POLE3, RBBP5, ENY2, HDAC6, CHML, SPTLC1, SPTLC3, SPTLC2, KAT6B, STRN, NCF2, DNAH3,
TENT2, RNF40, DDOST, BRPF1, POLR3A, PPP2R5A, RPRD2, HCFC1, KAT8, CREBBP, AGL, ZDHHC9, UBE2S, SUCLG2, CDK9, SLC9A1, CYBA, TAF2, GPD2, CCND2, URI1, NDUFA5, FBXL15, NDUFB7, CXXC1,
PRPSAP2, NDUFA7, MIB2, DR1, DYNC1I2, ENO1, EP300, ACVR1, KANSL2, PIGT, STT3A, HDAC11, SUDS3, BRD8, ANAPC11, DCUN1D1, INO80E, APPL2, BRCA1, TSEN2, PARK7, BTRC, PHKG1, GTF2H4, RBBP7,
ARRB1, DYNC2H1, TBL1Y, ING5, CBX7, NDUFB5, BUB1B, MT-ND3, NACC2, DYNLT3, GNA15, BRCC3, ELP1, DCAF10, BRPF3, NDUFA11, EPC1, SUCLG1, DERL1, RABGGTA, CBX8, TGFBR1, TRRAP, UBE2C, HOXC10,
PIGK, PRKAG3, NFRKB, PPP4C, KCTD10, ACVR1C, PIK3C2A, CDC27, TAL1, DYNLL2, PRKACA, SPOPL, ANAPC5, NAA15, NDUFB10, SAE1, RGS11, PPP2R1A, NKD1, NDUFB9, POLR2E, INO80C, FBXL5, ULK2, SDHB,
SPOP, PIK3R4, GNA14, TAF7, CBX4, HDAC1, PPP2R5D, DDB1, TOX4, HSPA8, PYCARD, CACUL1, SVIP, CDC20, CASP8, POLE4, POLE2, KLHL12, WDR82, TAF1, ABCB6, ANAPC13, CUL2, CDKN1A, NDUFA9,
JADE1, PPP2R2A, PRKAR1B, SHOC2, ANAPC7, SHARPIN, FXYD1, NCK1, KAT2A, MEN1, IKBKB, PRKAB2, GNAT3, CYCS, NDUFS3, NCOA6, DCTN2, PIK3R3, NDUFS4, DCAF5, ATP4B, PELP1, DYNC1H1, GNG13, SNRPD2,
GATAD2A, ACTR8, FBXO24, ANAPC2, DHTKD1, NDUFC2, PRMT5, SNW1, PIK3R1, POLR2K, SMURF2, EEA1, SUGT1, MT-ND2, TAF9B, GPD1L, PRKAB1, SAP30, BCKDHB, MAX, NOX3, POLR2B, ARIH1, TRPC4AP, RPAP2,
PIGS, PRKAR1A, DNAJA1, DCAF8, MT-ND1, CDK14, PRPS2, APPL1, OGDH, NDUFB11, ELP4, BACC1, POLR2I, UBR1, FZR1, CHUK, GNAO1, NDUFS8, NUAK2, NDUFA10, UBE4A, FBXL4, FBXO25, FBXO7, NAA11,
PPP1R3B, WTAP, ENG, MAP3K7, KLHL7, NDUFS2, POLR3F, TAF10, RECQL5, MTOR, EED, RNF7, RGS19, IRS1, DCAF16, AMFR, ACTR5, TRMT61A, JARID2, UBE2D2, GNA11, DNAH7, NDUFAF1, HDAC9, SDHD,
KLHL25, SATB2, ENO2, ABAT, NAA35, ABCD4, POLR2F, YEATS4, PDSS1, POLD1, ZNF217, DDB2, CRCP, P4HA2, TOPORS, KLHL21, RGS6, CUL3, PPP2CA, DYNLT2, GNAS, PYDC1, SETD1A, DNAH9, COXFA4,
KRTCAP2, MRGBP, CHM, DNAH12, ULK3, TADA1, PPP2R2C, RBX1, SDHC, CTDNEP1, PHF20, SPCS2, HEY2, CDK12, NDUFB2, PPP2R2B, ZNF768, GCLC, ENO3, KLHL3, EZH2, RPN1, DCAF6, ANAPC4, KDM5A,
PRKAR2A, POLR1C, SPTSSB, PHF21A, DCAF7, GTF2H3, OSTC, SNRPF, KLHL41, PFKM, CDC26, PFKL, ING2, ERC1, DPM3, HINT1, UBE2U, CHRAC1, KDM6A, GMPR2, SDHA, TRAF2, KEAP1, CHD5, UBE4B,
GNAQ, ABCA7, PPP4R2, KAT14, KLHL20, DYNC2LI1, UBE2A, NEDD4, PHF12, AKAP4, KLHL2, UCHL5, VCP, DYNC1LI2, DYNLRB2, FBXL21P, TAF6, GNAZ, PIK3CG, POLD3, SUPT7L, TRIM37, MBIP, MAP3K13, GNA12,
YY1, ATP1B1, CSNK2A1, UBE2I, GNG12, ABCA2, BCKDK, TSEN34, FBXW8, EZH1, DPM1, CAND1, PGGT1B, DNAI1, NOXO1, MYO6, PPP1CA, ABCB8, ASB2, ATG3, P4HB, STUB1, ZZZ3, DAB2, TAF5,
SALL2, SIN3A, FBXO21, HDAC10, FBXL12, GNAL, PHF1, RNF168, CLNS1A, RAPGEF4, DNAH6, GNA13, STRN3, DYNC1LI1, NOX4, FBXO2, SIRT1, DCAF12, PRKAA1, USP51, PPP4R1, ABCF2, DNHD1, MSL2, ERCC3,
BRD4, SIN3B, STT3B, GCLM, MAT2B, LAS1L, RPN2, PPP3CB, WDR5, TERT, CLP1, INO80, POLR2J, HDAC7, BRMS1, SALL1, ATP1B2, PIK3R5, GPR37, DCAF13, NDUFA8, UBE2L3, PHKG2, JADE2, ATXN7L3,
DNAH5, PPP3R1, KAT2B, RERE, SNRPD1, ASH2L, RPRD1A, ERCC8, PPP1CB, DYNLL1, TBL1X, ANAPC16, POLR3GL, MTF2, PPP4R3B, CDC23, PPP4R3A, POLR3H, NDUFA1, NDUFA12, PUF60, CAB39, COMMD1, POLR2D, CCNE1,
POLR2G, CUL4B, PHKB, GNAI1, ATP1A2, YEATS2, ACTL6A, CHD4, MCRS1, ERCC2, IKBKG, TAF6L, POLR2C, DLST, PRPSAP1, OTULIN, RB1CC1, POLR1E, HSPD1, POLE, NDUFB3, GNAI2, DNAH1, UQCRFS1, ATG14,
CCNF, FBXW4, NRIP1, REV3L, KAT5, TAF4, DGCR8, SPCS3, TPR, CRBN, NOX1, SPCS1, PRKACB, PPP2R5C, GOLGA7, PPP2R5B, RNF20, GNGT1, PDHB, NCF4, GLMN, P4HA1, KLHL13, AEBP2, PIK3CB,
POLR2A, CNEP1R1, DYNLRB1, SUPT20H, NDUFV3, POLR1F, HDAC8, TAF9, CDK2, FBXW11, PDK1, ANAPC10, DNAH10, RNF11, DCAF4, KAT7, RNF31, NEXMIF, TSPAN17, FBXW5, CBX2, MBD3, CHD6, USP33, MSL3,
FNTA, FXYD2, JADE3, ATP1A1, CCND1, TFPT, FBXO15, POLR3B, CCNC, NAA30, MORF4L1, GM2A, DNAH8, TADA3, CHD3, SNX4, EPC2, CUL9, FBXL19, GMPR, PPP2R2D
